# decreased lysosomal enzyme secretion

Organism: Mus musculus (genes given as human orthologs)
Source: Harmonizome dataset MGI Mouse Phenotype Associations 2023
Set type: phenotype
Association: gene-phenotype associations from phenotyping studies of knockout mice
Measurement: association by various assays depending on phenotype

production or release of glycoprotein hydrolytic enzymes is decreased compared to normal (Mammalian Phenotype Ontology, MP_0003173)

Genes (7):
PLEKHM1, BLOC1S5, HPS4, AP3B1, BLOC1S4, AP3D1, LYST
